Organism: Rattus norvegicus
Source: Gene Ontology annotations
Aspect: biological process
Evidence codes: IEA electronic annotation

Genes annotated directly: involved in, IEA (5):
LOC134482866, Idi2l2, Idi1, LOC120097764, LOC102551575

GO term: dimethylallyl diphosphate biosynthetic process
The chemical reactions and pathways resulting in the formation of dimethylallyl diphosphate.
Identifier: GO:0050992
Synonyms: dimethylallyl diphosphate anabolism; dimethylallyl diphosphate biosynthesis; dimethylallyl diphosphate formation; dimethylallyl diphosphate synthesis; dimethylallyl pyrophosphate biosynthesis; dimethylallyl pyrophosphate biosynthetic process
Parent terms: is a phospholipid biosynthetic process; is a dimethylallyl diphosphate metabolic process
